GO term: mitotic G2 phase
Species: Candida tropicalis MYA-3404
Database: Gene Ontology annotations
Description: The cell cycle 'gap' phase which is the interval between the completion of DNA synthesis and the beginning of DNA segregation by mitosis.
Identifier: GO:0000085
Synonyms: G2 phase of mitotic cell cycle
Parent terms: is a G2 phase; part of mitotic interphase
Aspect: biological process
Evidence codes: IEA electronic annotation

Genes annotated directly (1):
- RAD54 (DNA-dependent ATPase): acts upstream of or within, IEA
